Gene set: PMC11625982-AJH-100-10-s001.pdf-28-ZNF680_ZNF680
Species: Homo sapiens
Database: Harmonizome dataset Rummagene Transcription Factor Associations 2026
Study: PMC11625982
Set type: transcription factor
Association: gene-transcription factor associations from automated text-mining of biomedical literature
Measurement: association by text-mining

Genes (74):
- ABCF1 (ATP binding cassette subfamily F member 1)
- ADAM29 (ADAM metallopeptidase domain 29)
- ADGRB1 (adhesion G protein-coupled receptor B1)
- AGO2 (argonaute RISC catalytic component 2)
- AHI1 (Abelson helper integration site 1)
- ALB (albumin)
- AR (androgen receptor)
- ASTN2 (astrotactin 2)
- B2M (beta-2-microglobulin)
- BNC2 (basonuclin zinc finger protein 2)
- BOD1L1 (biorientation of chromosomes in cell division 1 like 1)
- BRMS1 (BRMS1 transcriptional repressor and anoikis regulator)
- CACNA1I (calcium voltage-gated channel subunit alpha1 I)
- CAMTA1 (calmodulin binding transcription activator 1)
- CARD11 (caspase recruitment domain family member 11)
- CCNA2 (cyclin A2)
- CDK18 (cyclin dependent kinase 18)
- CHAC1 (ChaC glutathione specific gamma-glutamylcyclotransferase 1)
- CPLX1 (complexin 1)
- DACT2 (dishevelled binding antagonist of beta catenin 2)
- DNAJC25 (DnaJ heat shock protein family (Hsp40) member C25)
- EXOC2 (exocyst complex component 2)
- FLT4 (fms related receptor tyrosine kinase 4)
- GJB2 (gap junction protein beta 2)
- GTF3C4 (general transcription factor IIIC subunit 4)
- H3C2 (H3 clustered histone 2)
- HCFC1 (host cell factor C1)
- HCN4 (hyperpolarization activated cyclic nucleotide gated potassium channel 4)
- HLA-B (major histocompatibility complex, class I, B)
- IRX3 (iroquois homeobox 3)
- KLHL13 (kelch like family member 13)
- KLHL42 (kelch like family member 42)
- LARGE2 (LARGE xylosyl- and glucuronyltransferase 2)
- LRTOMT (leucine rich transmembrane and O-methyltransferase domain containing)
- MAB21L4 (mab-21 like 4)
- MALRD1 (MAM and LDL receptor class A domain containing 1)
- MARVELD3 (MARVEL domain containing 3)
- MMAB (metabolism of cobalamin associated B)
- MTDH (metadherin)
- MYD88 (MYD88 innate immune signal transduction adaptor)
- NCOA6 (nuclear receptor coactivator 6)
- NIPA1 (NIPA magnesium transporter 1)
- NLK (nemo like kinase)
- NRAP (nebulin related anchoring protein)
- NTRK1 (neurotrophic receptor tyrosine kinase 1)
- OSBPL10 (oxysterol binding protein like 10)
- PCDH20 (protocadherin 20)
- PDE11A (phosphodiesterase 11A)
- PHLDA1 (pleckstrin homology like domain family A member 1)
- PIM1 (Pim-1 proto-oncogene, serine/threonine kinase)
- PIN4 (peptidylprolyl cis/trans isomerase, NIMA-interacting 4)
- PITPNM2 (phosphatidylinositol transfer protein membrane associated 2)
- PRXL2B (peroxiredoxin like 2B)
- PTEN (phosphatase and tensin homolog)
- PTPRM (protein tyrosine phosphatase receptor type M)
- RASAL3 (RAS protein activator like 3)
- REG1A (regenerating family member 1 alpha)
- RIN3 (Ras and Rab interactor 3)
- RPL35 (ribosomal protein L35)
- SBF1 (SET binding factor 1)
- SKA3 (spindle and kinetochore associated complex subunit 3)
- SPINK5 (serine peptidase inhibitor Kazal type 5)
- SRCAP (Snf2 related CREBBP activator protein)
- TAF6L (TATA-box binding protein associated factor 6 like)
- TEX13A (testis expressed 13A)
- TGM1 (transglutaminase 1)
- TLX3 (T cell leukemia homeobox 3)
- TMEM131 (transmembrane protein 131)
- TSPAN10 (tetraspanin 10)
- TTC39C (tetratricopeptide repeat domain 39C)
- ZNF316 (zinc finger protein 316)
- ZNF358 (zinc finger protein 358)
- ZNF629 (zinc finger protein 629)
- ZNF787 (zinc finger protein 787)
